# RAX (retina and anterior neural fold homeobox)

Organism: Homo sapiens
Source: ChEA3 tissue library, prostate
Content: genes co-expressed with the factor in samples of this tissue

Co-expressed genes (300):
OR6W1P, SNX19P1, IGHVIII-13-1, USP17L20, RP3-437C15.2, PPP1R26P3, CYP2A13, TRIM64DP, RP11-93H10.1, RBPJP6, OR4U1P, PUDPP3, ROCK1P1, OR4A2P, RP11-574M7.1, CFTRP3, MRPS11P1, RPA2P1, OR11H5P, AC105342.1, IGHVII-30-43, PGM5P2, DEFB118, PCSK5, RP11-536C10.3,
AC079355.1, OR5M3, OR7A15P, RP11-109E12.4, EFCAB8, AC130464.1, PRAMEF18, OR11G1P, AC009299.4, SLC12A1, CTD-2119L1.1, OR2T2, SEC14L3, IZUMO3, KRT18P46, AC098784.1, NPBWR2, RP11-72I18.1, RP11-379J13.1, RP1-276J11.2, CEACAMP3, GARS1P1, BMP15, TOPAZ1, OR5AC2,
TRBV22OR9-2, RP11-9G10.1, TRAV37, MTND1P33, RP11-393B14.2, RP11-227H4.1, RP11-575N15.1, SLC4A1APP2, UGT2A2, CTSL3P, RP11-147B8.4, ATP5MC1P8, GS1-466O4.2, RP1-57E3.1, IFNWP5, RP11-113D6.3, CCDC90B, RPL37P4, CTD-2396E7.7, SERPINA2, CHEK2P4, RP11-421N10.1, RP11-10A7.1, UGT1A12P, RP13-177J6.4,
TXNP7, RP11-216P16.6, RP11-274E6.1, RP11-13L2.1, ROBO2P1, RP11-1057N3.2, OR1X5P, RP11-355I22.8, RP13-157F18.2, RP11-93B21.1, VN2R9P, RP11-651J20.1, RP11-363E6.1, PSKH2, CYCTP, RP11-89A16.1, CNN2P12, MYCLP2, TRAJ60, MARK2P5, UGT2A1, DEFB128, CTC-550M4.1, PHB1P14, LL0XNC01-177E8.2,
OR4C1P, UBTFL2, OR9G1, MBL2, RP11-715L17.1, NDUFA12P1, MTAPP1, AC005559.3, OR2Q1P, POU2AF1, IGLVIV-66-1, RP11-220H4.2, UBQLN1P1, MTND5P13, OR4C50P, ELOCP18, RP11-114H7.2, LYZL2, SLC29A4P1, DEFB105A, RP11-366M4.14, FAM218BP, GM2AP1, GS1-383H3.6, GTF2IP2,
IGHV1OR21-1, ZNF471, OR4C9P, EXOC7P1, CTD-2218K11.3, SHISA9, SEPTIN7P2, MTND1P29, RP5-1125M8.3, CFAP61, TCP10L2, OR12D2, RBM22P6, VN1R65P, OR7E159P, RPEP5, MRGPRX1, RPL9P33, SLC9A4, RP4-801G22.2, KCNJ6, OR10A2, RP11-349A22.2, CTD-2535L24.2, AL354828.2,
RP11-524L6.4, TEDDM2P, GLUD1P9, OR4A6P, GRXCR2, FOXD4L5, OR5BB1P, PRAMEF10, RP3-358H7.1, LOXHD1, RP11-1348G14.7, RP11-502F1.2, OR10K2, AC010975.2, RP11-136I14.3, KRTAP24-1, REXO1L6P, TCP10L3, REXO1L1P, PRPS1P1, SERPINI2, ACTG1P13, RP11-379I19.2, SRMP1, KRTAP29-1,
RP11-468N14.12, OR13C8, PHKBP2, CYP1D1P, RP5-875O13.6, RP11-598O8.1, VN1R88P, ZNF962P, RP11-432M8.5, OR2AL1P, AC010731.4, OR4G3P, OR51A1P, OR4D10, CRYGB, KRTAP15-1, RP1-76C18.1, OR13F1, KLF18, FLYWCH1P1, GS1-542M4.3, RP11-313E19.1, RILPL2, OR4A44P, DRD3,
PRAMENP, OR5V1, SCGB1D4, GABRA2, AC068287.1, SPATA31D3, CTB-134H23.3, IGKV2D-18, CCNT2P1, AC015922.5, ZC3H11D, KLF8P1, OR8U3, CTD-3073N11.5, NUP58P1, PTGES3P5, TNR, OR5B3, ABHD17AP7, OR5A1, RP4-655L22.5, RP11-626K17.5, CSTP1, RP11-163O19.3, OR4C10P,
RDH16, TMEM174, FAM228B, OR5AZ1P, TRIM51HP, RNF10P1, NEK4P3, OR4A17P, TMEM182, RP11-794P6.2, CTB-49A3.1, RPS14P7, RP11-97N10.1, LCE6A, OR5AM1P, CMSS1, IL2, OR4A15, PPIAP7, RP11-174C7.3, RP11-852E15.1, CYB5AP5, RP11-274M17.1, MYT1L, MYLK3,
SRRM4, RNASE9, USP17L6P, AC079448.1, CYP11B2, UBL5P1, ARL5AP1, FOXL2, RP11-47I22.4, SVOP, AC023491.2, MAB21L3, MTND4P31, TPD52L3, GOLGA6L22, ABCC13, RP11-749H20.3, TAAR4P, TBC1D3P6, FBXO15, CYP3A5, EPPIN, PPP1R26P5, RBM22P13, OR5AR1,
CTD-2314B22.2, KCNS1, NUTF2P8, KRT8P19, MYMK, RP11-510I6.2, KNOP1P3, DNAH17, RP11-215H18.5, RP11-38O14.5, CSTPP1, SLC29A4, MTND5P34, REDIC1, SPINK9, TXNDC2, RP11-216M21.4, ABHD12B, OR6C75, AP002962.1, LIPF, PEAK1, RP11-160C18.2, MED6P1, TRIM40
